GO term: carotenoid dioxygenase activity
Species: Caenorhabditis elegans
Database: Gene Ontology annotations
Description: Catalysis of the oxidative cleavage of carotenoids.
Identifier: GO:0010436
Parent terms: is a oxidoreductase activity, acting on single donors with incorporation of molecular oxygen, incorporation of two atoms of oxygen
Aspect: molecular function
Evidence codes: IBA biological aspect of ancestor

Genes annotated directly (3):
- bcmo-1 (Beta,beta-carotene 9',10'-oxygenase): enables, IBA
- bcmo-2 (Beta,beta-carotene 9',10'-oxygenase): enables, IBA
- F49E10.2 (Carotenoid oxygenase): enables, IBA
